GO term: negative regulation of insulin-like growth factor receptor signaling pathway
Species: Xenopus tropicalis
Database: Gene Ontology annotations
Description: Any process that stops, prevents, or reduces the frequency, rate or extent of insulin-like growth factor receptor signaling.
Identifier: GO:0043569
Synonyms: down regulation of insulin-like growth factor receptor signaling pathway; down-regulation of insulin-like growth factor receptor signaling pathway; downregulation of insulin-like growth factor receptor signaling pathway; negative regulation of IGF receptor signaling pathway; negative regulation of IGF receptor signalling pathway; negative regulation of insulin-like growth factor receptor signalling pathway
Parent terms: is a negative regulation of signal transduction; is a regulation of insulin-like growth factor receptor signaling pathway
Regulates: negatively regulates insulin-like growth factor receptor signaling pathway
Aspect: biological process
Evidence codes: IBA biological aspect of ancestor

Genes annotated directly (2):
- inppl1a (inositol polyphosphate phosphatase-like 1a): involved in, IBA
- inppl1b (inositol polyphosphate phosphatase-like 1B): involved in, IBA
